Organism: Rattus norvegicus
Source: Gene Ontology annotations
Aspect: biological process
Evidence codes: IDA direct assay; ISO sequence orthology; ISS sequence or structural similarity

Genes annotated directly (3):
- Ceacam1 (CEA cell adhesion molecule 1): involved in, IDA PMID:7592607; IDA PMID:9712832
- Cav1 (caveolin 1): involved in, ISO
- Lmbrd1 (LMBR1 domain containing 1): acts upstream of or within, ISO | involved in, ISS; ISO

GO term: insulin receptor internalization
A receptor-mediated endocytosis process that results in the movement of an insulin receptor from the plasma membrane to the inside of the cell.
Identifier: GO:0038016
Parent terms: is a receptor internalization
